neuron projection morphogenesis (GO:0048812)
Rattus norvegicus, miEAA, GO Annotations indirect mature

microRNAs (12):
- rno-let-7d-5p
- rno-miR-1-3p
- rno-miR-10b-5p
- rno-miR-124-3p
- rno-miR-133a-5p
- rno-miR-134-5p
- rno-miR-141-3p
- rno-miR-206-3p
- rno-miR-290
- rno-miR-30b-5p
- rno-miR-376b-5p
- rno-miR-378a-3p
